FOXC2 (forkhead box C2)
Homo sapiens, ChEA3, Enrichr query co-occurrence library

Content: the 300 genes that most often appear with the factor in gene lists submitted for enrichment analysis

Co-occurring genes (299):
FOXC1, COL1A1, TINAGL1, LOX, SERPINE1, CCN2, CYP1B1, ACTA2, TGFBI, COL3A1, CCN1, THBS1, TWIST1, DLEC1, OSER1, BHLHE40, EGR1, COL1A2, IGFBP3, COL4A1, MMP2, DDR2, TNC, BGN, WNT5A,
LOXL2, NR2F2, AURKB, TAGLN, FST, SNAI2, FOS, COL4A2, FZD2, FBN1, PDGFRA, ID3, MYL9, CXCL12, FN1, COL5A1, HIC1, PXDN, ADAM12, SOX9, PRRX1, FOXD1, THBD, CCND1, MGP,
INHBA, PTGS2, SOX17, VIM, IGF2, FOSL1, SIX1, SERPINB8, FOXL1, ADAMTS1, LTBP3, PAPPA, ALDH1A2, COL5A2, JUNB, VCAN, NR2F1, PTP4A3, JUN, COL6A2, EFEMP1, TIMP3, CCL2, MRC2, FOXF1,
HSPB1, COL8A1, IGFBP5, IL6, ADM, COL6A3, TGFB2, LPAR1, TIMP1, C1QTNF1, KLF4, PHLDA1, ATF3, COL18A1, SNAI1, TBX18, BMP2, HOOK2, GATA6, CXXC1, TBX3, CDH11, GATA3, LGALS1, CXCL10,
GDF15, ANKRD1, MAFB, PMEPA1, CD44, COL12A1, BMP4, MSX1, SGK1, EGR2, LEF1, SFRP1, PGF, POSTN, IRX3, THBS2, ITGA5, SFRP2, TBX2, CDKN1A, PDGFRB, FLT1, SPARC, TM4SF1, PCOLCE,
NRP1, HMGA2, SPHK1, IGFBP4, ID1, EBF2, LRIG1, IGFBP7, FOXQ1, NR4A1, IGFBP2, DLK1, IER3, NPRL3, ACKR3, MN1, CAV1, CREB3L1, GJA1, EDN1, EPHA2, MRTFA, GAS1, CPA4, TNFRSF12A,
CD248, DCN, FBN2, PITX2, GREM1, SLIT2, IGFBP6, ANGPTL4, NGF, FOSB, TGFB1I1, SYNPO, FOXF2, FLRT2, KDR, EBF3, PLAUR, MFAP4, PTX3, CRLF1, SOCS3, AKAP12, GNG11, CCN4, NCOA3,
ANXA1, MECOM, FXYD5, ICAM1, CSPG4, HAS2, GATA2, SERPINE2, DUSP6, RUNX1, FLI1, MYC, FLNC, PRRX2, PRSS23, HTRA1, COL13A1, S1PR3, ERRFI1, TPM1, STC2, TGM2, ARID4A, GATD3, MEST,
AQP1, TBX15, CRABP2, EBF1, DUSP12, HOXB5, TWIST2, COL6A1, PLAU, FGFR1, SOX11, EFNB2, ETS1, LUM, HOXB2, AXL, LTBP1, CAVIN2, RORA, FBLN2, ANPEP, MEIS2, ARHGDIB, PLAT, SULF1,
MSX2, CXCR4, KLF2, MEF2C, RGS4, CNN1, COLEC12, CEBPB, ANGPTL2, OLFML3, GEM, MEIS1, HOXA5, SMOC2, BDNF, SVEP1, APOE, UNC5B, NID2, ADGRA2, CRISPLD2, CAVIN1, FBLN5, CCDC80, TFPI,
EMILIN1, EMP1, KRT18, SOX18, CYP26B1, RHOB, ENC1, CEBPD, CSF1, TNFAIP2, VEGFA, S100A4, TXNIP, SMIM29, FHL2, BMP7, F2R, MT2A, SLIT1, GADD45B, FMOD, NR4A2, DDIT4, LAMA1, ADAM19,
FSTL1, SORCS2, VEGFC, DKK3, GFPT2, PXMP2, H19, LOXL1, NID1, RGS16, CNTN1, PCDH7, FOSL2, CTHRC1, ZEB2, FRZB, HAND2, KIF26B, RCN3, IRX1, EPAS1, DPYSL2, MLF2, LRRC32
